Organism: Macaca mulatta
Source: Gene Ontology annotations
Aspect: molecular function
Evidence codes: IEA electronic annotation

Genes annotated directly (2):
- MLYCD: enables, IEA
- OSGIN1 (oxidative stress induced growth inhibitor 1): enables, IEA

GO term: malonyl-CoA decarboxylase activity
Catalysis of the reaction: malonyl-CoA = acetyl-CoA + CO2.
Identifier: GO:0050080
Parent terms: is a carboxy-lyase activity
